GO term: phagosome acidification
Species: Gallus gallus
Database: Gene Ontology annotations
Description: Any process that reduces the pH of the phagosome, corresponding to an increase in hydrogen ion concentration.
Identifier: GO:0090383
Synonyms: phagosomal acidification
Parent terms: is a intracellular pH reduction; part of phagosome maturation
Aspect: biological process
Evidence codes: IEA electronic annotation

Genes annotated directly: involved in, IEA (5):
- RAB20 (RAB20, member RAS oncogene family)
- RAB38 (RAB38, member RAS oncogene family)
- RAB39A (RAB39A, member RAS oncogene family)
- RAB7A (RAB7A, member RAS oncogene family)
- SLC4A7 (solute carrier family 4 member 7)
